Organism: Mus musculus
Source: Alliance of Genome Resources disease annotations
Evidence codes: IEA electronic annotation

Associated genes (1):
- Serpind1 (serine (or cysteine) peptidase inhibitor, clade D, member 1): implicated via orthology, IEA based on SERPIND1 (Hsa)

Disease: heparin cofactor II deficiency
A thrombophilia characterized by increased risk of thromboembolism that has material basis in heterozygous mutation in the HCF2 gene on chromosome 22q11.21.
Identifier: DOID:0111901
Synonyms: HCF 2 deficiency; HCF2 deficiency; HCF II deficiency; SERPIND1-RELATED CONDITION; susceptibility to thrombophilia due to heparin cofactor II deficiency; THPH10
Parent terms: is a autosomal dominant disease; is a thrombosis; is a thrombophilia
